Organism: Homo sapiens
Source: miEAA, miRTarBase mature

microRNAs (18):
- hsa-miR-4490
- hsa-miR-5583-5p
- hsa-miR-374b-5p
- hsa-miR-374a-5p
- hsa-miR-192-5p
- hsa-miR-597-5p
- hsa-miR-369-3p
- hsa-miR-1277-5p
- hsa-miR-3129-3p
- hsa-miR-124-3p
- hsa-miR-5692b
- hsa-miR-5692c
- hsa-miR-615-3p
- hsa-miR-215-5p
- hsa-miR-4279
- hsa-miR-629-3p
- hsa-miR-1976
- hsa-miR-193b-3p

microRNA set: EPDR1
